Organism: Schizosaccharomyces pombe
Source: Gene Ontology annotations
Aspect: cellular component
Evidence codes: IDA direct assay

Genes annotated directly (1):
- tip1 (CLIP170 family protein Tip1): is active in, IDA (existence overlaps mitotic anaphase) PMID:11007487

GO term: mitotic spindle astral microtubule end
Any microtubule end that is part of a mitotic spindle astral microtubule.
Identifier: GO:1905721
Synonyms: mitotic spindle astral microtubule tip
Parent terms: is a microtubule end; part of mitotic spindle astral microtubule
